# mmu-miR-6916-5p

Organism: Mus musculus
Source: DIANA-TarBase v9

Targets supported by HITS-CLIP (5):
- Smc3 (structural maintenance of chromosomes 3)
- Ncoa2 (nuclear receptor coactivator 2)
- Nol9 (nucleolar protein 9)
- Nop16 (NOP16 nucleolar protein)
- Nbeal2 (neurobeachin-like 2)
